Organism: Drosophila melanogaster
Source: Alliance of Genome Resources disease annotations
Evidence codes: IEA electronic annotation

Associated genes (1):
- CG15547 (uncharacterized protein): implicated via orthology, IEA based on NME5 (Hsa)

Disease: primary ciliary dyskinesia 48
A primary ciliary dyskinesia characterized by recurrent upper and lower respiratory infections due to impaired ciliary movement and clearance, resulting from defects in the radial spokes and central pairs of microtubules in motile cilia that has material basis in homozygous mutation in the NME5 gene on chromosome 5q31. Situs abnormalities have not been reported.
Identifier: DOID:0070761
Synonyms: CILD48; primary ciliary dyskinesia-48 without situs inversus
Parent terms: is a autosomal recessive disease; is a primary ciliary dyskinesia
